Disease: Olfactory seizure
Species: Homo sapiens
Database: DisGeNET, all sources
UMLS: C0422853
Class: Disease or Syndrome

Score 0.3 or more (101):
ABAT, ACAT1, ACHE, ADCYAP1, ADORA2A, ADRA1B, AGT, ALAD, ALPL, APEX1, APOE, ATP7A, BCHE, BDNF, CAT, CCK, CHAT, CHRM1, CHRNA3, CHRNA4, CHRNA5, CHRNA7, CHRNB4, CLU, ABCC2,
CNR1, CRH, CYP11A1, DRD1, DRD2, DRD3, FAAH, FGF2, FOXG1, FOS, GABRA5, GAD2, GAMT, GNB3, GRIK1, HTR1A, HTR1B, IDH2, IFNB1, IL1B, IL6, IMPA1, INS, KCNA2, KCNJ11,
KCNQ2, LEP, LETM1, MECP2, MT3, NGF, NGFR, NOS1, NOS2, NPY, OPRK1, OPRM1, OXT, PAM, PDYN, POLG, POMC, PRKCD, PTGS2, PVALB, REST, SLC1A1, SLC2A1, SLC6A1, SLC6A2,
SLC8A1, SLC8A3, SOD2, SST, SSTR2, CDKL5, SYN2, TBCD, TCF4, TRH, TSC1, TSC2, SLC30A1, MPDZ, NRP2, SIGMAR1, PNKP, GHRL, RBFOX1, CNNM2, PLPPR1, SLC17A7, SLC12A5, MIB1, PIGM,
HCN1

Score 0.1 to 0.3 (1):
ABCB1
